Organism: Rattus norvegicus
Source: Gene Ontology annotations
Aspect: molecular function
Evidence codes: IBA biological aspect of ancestor; IEA electronic annotation; ISO sequence orthology; ISS sequence or structural similarity

Genes annotated directly (2):
- Aars1 (alanyl-tRNA synthetase 1): enables, ISS; IEA; ISO
- Aarsd1 (alanyl-tRNA synthetase domain containing 1): enables, IBA; ISO

GO term: Ser-tRNA(Ala) deacylase activity
Catalysis of the hydrolysis of misacylated Ser-tRNA(Ala).
Identifier: GO:0002196
Parent terms: is a aminoacyl-tRNA deacylase activity
